Phosphodiesterase 2A (PDE2A)
Therapeutic Target Database, clinical trial target

Gene: PDE2A
Synonyms: cGMP-dependent 3',5'-cyclic phosphodiesterase; PDE-II; Cyclic-GMP phosphodiesterase; Cyclic GMP-stimulated phosphodiesterase; Cyclic GMP stimulated phosphodiesterase; CGSPDE; CGS-PDE
Class: Phosphoric diester hydrolase
EC number: EC 3.1.4.17
Function: Plays an important role in growth and invasion of malignant melanoma cells (e. g. pseudomyxoma peritonei (PMP) cell line). Cyclic nucleotide phosphodiesterase with a dual-specificity for the second messengers cAMP and cGMP, which are key regulators of many important physiological processes.

Drugs by highest clinical status
Phase 2: CP-461 (inhibitor); Tofisopam
Phase 1: ND7001 (modulator)
Patented: Imidazo triazine derivative 1 (inhibitor); Pyrazolo[3,4-d]pyrimidine derivative 3 (inhibitor); Imidazo triazine derivative 4 (inhibitor); Pyrazolo[3,4-d]pyrimidine derivative 2 (inhibitor); Pyrazolo[3,4-d]pyrimidine derivative 1 (inhibitor); Imidazo triazine derivative 5 (inhibitor); PMID27321640-Compound-75 (inhibitor); PMID27321640-Compound-74 (inhibitor); Oxindole derivative 1 (inhibitor); Imidazo triazine derivative 3 (inhibitor); 1,2,4-triazole [1,5-a]pyrimidin-7-yl derivative 1 (inhibitor); 1,2,4-triazole [1,5-a]pyrimidin-7-yl derivative 3 (inhibitor); Purin-6-one derivative 1 (inhibitor); PMID27321640-Compound-76 (inhibitor); Imidazo triazine derivative 2 (inhibitor); Imidazotriazinone derivative 1 (inhibitor); Triazolo-phthalazine derivative 1 (inhibitor); Pyrido[2,3-d]pyrimidine-2,4-diamine derivative 1 (inhibitor); 1,2,4-triazole [1,5-a]pyrimidin-7-yl derivative 2 (inhibitor); Benzodiazepine derivative 2 (inhibitor); 1-aryl-4-methyl-[1,2,4]triazolo[4,3-a]quinoxaline derivative 1 (inhibitor); Pyrazolo[3,4-d]pyrimidine derivative 4 (inhibitor); 1-aryl-4-methyl-[1,2,4]triazolo[4,3-a]quinoxaline derivative 2 (inhibitor); Imidazo[5,1-c]pyrido[2,3-e][1,2,4]triazine derivative 2 (inhibitor); Triazolo-pyridine derivative 5 (inhibitor); PMID27321640-Compound-58 (inhibitor); Triazolo-pyridine derivative 4 (inhibitor); Imidazo[5,1-c]pyrido[2,3-e][1,2,4]triazine derivative 3 (inhibitor); Imidazo[5,1-c]pyrido[2,3-e][1,2,4]triazine derivative 4 (inhibitor); Imidazo[5,1-c]pyrido[2,3-e][1,2,4]triazine derivative 5 (inhibitor); 1,2,4-triazole [4,3-a]quinoxaline derivative 1 (inhibitor); PMID27321640-Compound-59 (inhibitor); Triazolo-pyridine derivative 6 (inhibitor); Pyrido[1,2,4]triazolo[4,3-a]pyrazine derivative 2 (inhibitor); Imidazo[5,1-c]pyrido[2,3-e][1,2,4]triazine derivative 1 (inhibitor); 1-aryl-4-methyl-[1,2,4]triazolo[4,3-a]quinoxaline derivative 6 (inhibitor); Imidazo[5,1-c][1,2,4]benzotriazine derivative 2 (inhibitor); 1,2,4-triazole [4,3-a]quinoxaline derivative 3 (inhibitor); Imidazo[5,1-c]pyrido[2,3-e][1,2,4]triazine derivative 8 (inhibitor); Imidazo[5,1-c]pyrido[2,3-e][1,2,4]triazine derivative 7 (inhibitor); Imidazo[5,1-c][1,2,4]benzotriazine derivative 4 (inhibitor); 1-aryl-4-methyl-[1,2,4]triazolo[4,3-a]quinoxaline derivative 3 (inhibitor); Imidazo[5,1-c][1,2,4]benzotriazine derivative 3 (inhibitor); Imidazo[5,1-c]pyrido[2,3-e][1,2,4]triazine derivative 6 (inhibitor); 1-aryl-4-methyl-[1,2,4]triazolo[4,3-a]quinoxaline derivative 4 (inhibitor); Imidazo[5,1-c][1,2,4]benzotriazine derivative 1 (inhibitor); 1,2,4-triazole [4,3-a]quinoxaline derivative 2 (inhibitor); Pyrido[1,2,4]triazolo[4,3-a]pyrazine derivative 3 (inhibitor); Triazolo-pyridine derivative 2 (inhibitor); 1-aryl-4-methyl-[1,2,4]triazolo[4,3-a]quinoxaline derivative 5 (inhibitor); Pyrido[1,2,4]triazolo[4,3-a]pyrazine derivative 1 (inhibitor); Triazolo-pyridine derivative 3 (inhibitor); Pyrido[3,2-e][1,2,4]triazolo[4,3-a]pyrazine derivative 1 (inhibitor); Pyrido[3,2-e][1,2,4]triazolo[4,3-a]pyrazine derivative 2 (inhibitor)
Terminated: IMAZODAN (inhibitor)
Investigative: BAY-60-7550 (inhibitor); EHNA (inhibitor); Cyclic Guanosine Monophosphate (inhibitor); 2-Morpholin-4-yl-8-phenylethynyl-chromen-4-one (inhibitor); Benzyl-(2-pyridin-3-yl-quinazolin-4-yl)-amine (inhibitor); (2R,3S)-3-(6-Amino-purin-9-yl)-nonan-2-ol (inhibitor); Benzyl-(2-pyridin-4-yl-quinazolin-4-yl)-amine (inhibitor); isobutylmethylxanthine (inhibitor)
